# P4HTM

Organism: Homo sapiens
Source: miEAA, NPInter mature

microRNAs (15):
hsa-miR-761, hsa-miR-635, hsa-miR-31-3p, hsa-miR-608, hsa-miR-922, hsa-miR-3143, hsa-miR-3166, hsa-miR-214-3p, hsa-miR-641, hsa-miR-92a-2-5p, hsa-miR-663a, hsa-miR-1286, hsa-miR-3151-5p, hsa-miR-1908-5p, hsa-miR-1184
